forebrain morphogenesis
Mus musculus, Gene Ontology annotations

The process in which the anatomical structures of the forebrain are generated and organized. The forebrain is the anterior of the three primary divisions of the developing chordate brain or the corresponding part of the adult brain (in vertebrates, includes especially the cerebral hemispheres, the thalamus, and the hypothalamus and especially in higher vertebrates is the main control center for sensory and associative information processing, visceral functions, and voluntary motor functions).

Identifier: GO:0048853
Synonyms: prosencephalon morphogenesis
Parent terms: is a anatomical structure morphogenesis; part of forebrain development; part of brain morphogenesis
Child terms with annotated genes: diencephalon morphogenesis (6)
Aspect: biological process
Evidence codes: IMP mutant phenotype

Genes annotated directly (12):
- Fgf8 (fibroblast growth factor 8): acts upstream of or within, IMP PMID:16613831
- Gak (cyclin G associated kinase): acts upstream of or within, IMP (results in morphogenesis of cerebral cortex) PMID:18434600; IMP (results in morphogenesis of cerebellum ventricular layer) PMID:18434600; IMP (results in morphogenesis of dentate gyrus) PMID:18434600; IMP (results in morphogenesis of hippocampus) PMID:18434600; 1 more
- Gdf7 (growth differentiation factor 7): acts upstream of or within, IMP PMID:10693795
- Gsx2 (GS homeobox 2): acts upstream of or within, IMP PMID:9398437
- Hesx1 (homeobox gene expressed in ES cells): acts upstream of or within, IMP PMID:10882526; IMP PMID:9620767
- Hhex (hematopoietically expressed homeobox): acts upstream of or within, IMP PMID:21445260
- Ift88 (intraflagellar transport 88): acts upstream of or within, IMP PMID:19036983
- Nf1 (neurofibromin 1): acts upstream of or within, IMP PMID:11297510
- Pten (phosphatase and tensin homolog): involved in, IMP PMID:16675393
- Smo (smoothened, frizzled class receptor): involved in, IMP PMID:11517919
- Tuba1a (tubulin, alpha 1A): involved in, IMP PMID:31386652
- Uchl5 (ubiquitin carboxyl-terminal esterase L5): involved in, IMP PMID:21048919

Further genes annotated to more specific terms (6):
Prop1, Otx2, Sox2, Otx1, Wnt5a, Duox2
